# dopamine binding

Organism: Gallus gallus
Source: Gene Ontology annotations
Aspect: molecular function
Evidence codes: IBA biological aspect of ancestor; IEA electronic annotation

Binding to dopamine, a catecholamine neurotransmitter formed by aromatic-L-amino-acid decarboxylase from 3,4-dihydroxy-L-phenylalanine.

Genes annotated directly (4):
- A0A8V0Y409: enables, IEA
- DRD2 (dopamine receptor D2): enables, IEA
- DRD4 (dopamine receptor D4): enables, IEA
- GPR143 (G protein-coupled receptor 143): enables, IEA; IBA

Identifier: GO:0035240
Parent terms: is a cation binding; is a catecholamine binding
